hereditary nonpolyposis colorectal cancer type 4
Xenopus tropicalis, Alliance of Genome Resources disease annotations

A Lynch syndrome that has material basis in heterozygous mutation in the PMS2 gene on chromosome 7p22.

Identifier: DOID:0070275
Synonyms: HNPCC4; LYNCH4; Lynch syndrome 4
Parent terms: is a Lynch syndrome
Evidence codes: IEA electronic annotation

Associated genes (1):
- pms2 (PMS1 homolog 2, mismatch repair system component): implicated via orthology, IEA based on PMS2 (Hsa)
